microRNA set: determination of left/right symmetry (GO:0007368)
Species: Mus musculus
Database: miEAA, GO Annotations indirect mature

microRNAs (123):
mmu-miR-466n-3p, mmu-miR-9-5p, mmu-miR-3110-5p, mmu-miR-324-5p, mmu-miR-139-5p, mmu-miR-182-5p, mmu-miR-340-5p, mmu-miR-24-3p, mmu-miR-466k, mmu-miR-3473b, mmu-miR-125b-5p, mmu-miR-503-5p, mmu-miR-466e-3p, mmu-miR-882, mmu-miR-297b-5p, mmu-miR-511-3p, mmu-miR-674-5p, mmu-miR-380-3p, mmu-miR-31-5p, mmu-miR-495-3p, mmu-miR-297c-5p, mmu-miR-669b-5p, mmu-miR-297a-5p, mmu-miR-466o-3p, mmu-miR-200b-3p,
mmu-miR-3968, mmu-miR-297b-3p, mmu-miR-129-1-3p, mmu-miR-126a-5p, mmu-miR-292a-5p, mmu-miR-1981-5p, mmu-miR-339-5p, mmu-miR-326-3p, mmu-miR-5101, mmu-miR-301b-3p, mmu-miR-10b-5p, mmu-miR-543-3p, mmu-miR-669a-3p, mmu-miR-1929-5p, mmu-miR-5098, mmu-miR-210-3p, mmu-miR-15a-5p, mmu-miR-17-5p, mmu-miR-504-5p, mmu-miR-5125, mmu-miR-34a-5p, mmu-miR-124-3p, mmu-miR-34c-5p, mmu-miR-466l-5p, mmu-miR-669m-5p,
mmu-miR-362-5p, mmu-miR-29b-3p, mmu-miR-467g, mmu-miR-1187, mmu-miR-146a-5p, mmu-miR-185-5p, mmu-miR-290a-5p, mmu-miR-466c-3p, mmu-miR-125b-2-3p, mmu-miR-466j, mmu-miR-467f, mmu-miR-466a-5p, mmu-miR-224-5p, mmu-miR-3090-3p, mmu-miR-146b-5p, mmu-miR-223-3p, mmu-miR-129-2-3p, mmu-miR-466d-3p, mmu-miR-19b-3p, mmu-miR-3094-5p, mmu-miR-410-3p, mmu-miR-1896, mmu-miR-466a-3p, mmu-miR-344e-3p, mmu-miR-3083-5p,
mmu-miR-145b, mmu-miR-1943-5p, mmu-miR-1971, mmu-miR-466m-5p, mmu-miR-27a-3p, mmu-miR-344d-3p, mmu-miR-466i-5p, mmu-miR-3085-3p, mmu-miR-466p-5p, mmu-miR-181a-5p, mmu-miR-5127, mmu-miR-466h-5p, mmu-miR-3064-5p, mmu-miR-694, mmu-miR-669m-3p, mmu-miR-501-5p, mmu-miR-669o-3p, mmu-miR-1b-5p, mmu-miR-466n-5p, mmu-miR-425-5p, mmu-miR-466p-3p, mmu-miR-190a-5p, mmu-miR-1197-3p, mmu-miR-669a-3-3p, mmu-miR-26a-5p,
mmu-miR-129-5p, mmu-miR-667-3p, mmu-miR-20a-5p, mmu-miR-466e-5p, mmu-miR-1958, mmu-miR-3473d, mmu-miR-16-5p, mmu-miR-466b-3p, mmu-miR-1912-3p, mmu-miR-34a-3p, mmu-miR-150-5p, mmu-miR-466f, mmu-miR-124-5p, mmu-miR-1955-5p, mmu-miR-466d-5p, mmu-miR-10a-5p, mmu-miR-1198-5p, mmu-miR-146a-3p, mmu-miR-3473a, mmu-miR-1192, mmu-miR-466f-3p, mmu-miR-3102-3p, mmu-miR-466m-3p
